GO term: regulation of long-term synaptic depression
Species: Rattus norvegicus
Database: Gene Ontology annotations
Description: Any process that modulates the frequency, rate or extent of long term synaptic depression.
Identifier: GO:1900452
Synonyms: regulation of long term synaptic depression
Parent terms: is a regulation of synaptic plasticity
Regulates: regulates long-term synaptic depression
Child terms with annotated genes: negative regulation of long-term synaptic depression (4); positive regulation of long-term synaptic depression (13)
Aspect: biological process
Evidence codes: IDA direct assay; IEA electronic annotation; IMP mutant phenotype; ISO sequence orthology; ISS sequence or structural similarity

Genes annotated directly (16):
- Grm5 (glutamate metabotropic receptor 5): involved in, IMP PMID:19136971; IMP PMID:33991565
- Calm2 (calmodulin 2): involved in, ISO
- Gria2 (glutamate ionotropic receptor AMPA type subunit 2): involved in, IDA PMID:10856222; IMP PMID:16311338; IMP PMID:21187978; IMP PMID:37190555
- Sorcs3 (sortilin-related VPS10 domain containing receptor 3): acts upstream of or within, ISO
- Calm1 (calmodulin 1): involved in, ISO
- Lrrc7 (leucine rich repeat containing 7): involved in, ISS; ISO
- Dgki (diacylglycerol kinase, iota): acts upstream of or within, ISO
- Cnr1 (cannabinoid receptor 1): involved in, IMP PMID:21187978
- Shank3 (SH3 and multiple ankyrin repeat domains 3): involved in, ISO; ISS (occurs in hippocampal neuron) PMID:21795692
- Grin2b (glutamate ionotropic receptor NMDA type subunit 2B): involved in, IMP PMID:21187978
- Calm3 (calmodulin 3): involved in, ISO
- Gnal (G protein subunit alpha L): involved in, IMP PMID:31678405
- Fmr1 (fragile X messenger ribonucleoprotein 1): involved in, IEA
- Bcl2l1 (Bcl2-like 1): involved in, IMP PMID:23792689
- Arc (activity-regulated cytoskeleton-associated protein): involved in, ISS; ISO
- Iqsec2 (IQ motif and Sec7 domain ArfGEF 2): involved in, IEA; ISO

Further genes annotated to more specific terms (13):
Adcy8, Adora1, Ager, App, Cbln1, Grid2, Kcnb1, Mapt, Nr3c1, Ntrk2, Pirb, Ppp1r9a, Stau2
